Organism: Mus musculus
Source: miEAA, NPInter mature

microRNAs (1):
mmu-miR-6240

microRNA set: Atp6v0a4
